STAT3 (signal transducer and activator of transcription 3)
Homo sapiens, ChEA3 tissue library, muscle

Content: genes co-expressed with the factor in samples of this tissue

Co-expressed genes (300):
ETS2, SUSD6, CRISPLD2, SIK3, TECPR2, ADAMTS9, STOM, FCF1P5, SBNO2, GPR141, CTD-2036J7.1, SMG1P3, LCP2, TNFRSF1B, RP11-470B22.1, PLEK, PFKFB3, SLAMF1, RP11-712L6.8, FDPSP3, AC005477.1, CEACAM3, AQP9, FAM157A, MTND5P32,
MTCYBP23, RP11-925D8.3, SLED1, MTCO3P23, MTND3P12, ARHGAP26, RP11-2H8.4, PROK2, PIK3R5, HCK, HDC, GPR84, ADAM8, TNFSF8, RP11-420A21.1, MTCO2P5, MECP2, CUX1, PIM1, IL1RN, IFNK, MXD1, CLEC5A, FOSL2, NLRP3,
ALOX5, DENND3, RBMS1P1, ADAMTS4, JAK3, NFIL3, ADGRE1, SDCBPP1, BRD7P4, IRAK3, LILRB3, CCNG1P1, C5AR1, PRKCE, FGR, PHLDB2, RP11-274J7.3, PITPNM2, SIGLEC5, CLEC4D, SOCS3, MAP3K8, SMG1, PIK3AP1, SUMO2P8,
FPR2, GPR132, SAMD4A, FLCN, NAMPT, LRRTM2, ABCA1, CTC-312O10.2, SPATA13, CYTH4, DENND4A, PGS1, CTC-527H23.1, ACOD1, HK3, EIF4EP1, RIPOR3, PHYKPL, MTND6P15, RP11-486B10.4, CD53, LILRB2, PLEKHG1, PCNX1, RP1-168P16.3,
ITGAX, KDM6B, NCKAP1L, AC016549.1, RP11-206L10.2, MCTP2, LITAF, SIK2, CRTC3, ARAP2, RP1-179N16.3, NABP1, AC008984.7, PLEKHM1, ARL5AP2, MTCO3P5, MTND4LP12, PLXNC1, MARK2P8, MAST4, CR1, NBEAL2, TRPM2, SAMSN1, AK3P5,
MTND4P22, IL6R, IRF1, PTPRC, RP11-3K24.2, RNF175, NPIPB4, RP11-114M5.1, LIPN, RPS20P31, MTND5P24, ZCCHC24, GRAMD4, PNRC1, VAV1, GLIS3, ITGAM, RUBCNL, NPIPB5, TRAF1, BCL2A1, MTND6P11, RP11-117N2.2, APOLD1, MYO1G,
GTSF1, ADGRG3, RP11-3K24.3, TLR8, STAT5A, AC124914.3, AKAP13, ETF1P2, ARID5A, RP11-354B3.1, PEBP1P3, ABC7-481722F1.1, TRIB1, ITPKC, AKNA, NFKB1, UBR4, GK, VMP1, AL596220.1, PDE4B, PTTG1P1, CSF3R, SPATA20P1, ATG2A,
SLC11A1, SELL, STEAP2, CTD-3093B17.2, HCLS1, ADAMTSL4, TLR1, LPP, MTHFR, CYTIP, SMG1P1, RP1-261D10.1, SLC8B1, IL1R1, NLRC4, AC079753.4, NIBAN1, SORL1, RP11-351O1.4, GOLGA5P1, NCF2, DOCK4, USP36, ASXL1, CFLAR,
FAM20A, IL18RAP, HIVEP2, FAM193A, SLC25A37, FAXDC2, RP11-182I10.2, RP3-415N12.1, DNAH1, NEBL, RASSF5, SNX1, MRTFA, MTND3P9, KLHL29, FCAR, APOBEC3A, DIP2C-AS1, CST7, IL16, ELL, VPS13D, ITPKB, ACSL1, RAD17P2,
RP11-571F15.2, CD300E, SLA, RP11-122C5.2, MYO1F, RP11-753B7.2, RP11-473O4.1, ZBTB4, MAPK14, ETV6, TNFSF14, STEAP4, CCR1, LMCD1, RP11-188C12.2, SLC12A6, RGS11, ARID5B, ZDHHC14, UNC13D, ARHGAP17, SLC7A6, AMZ2P2, VNN2, SHOC1,
TNFAIP3, LONRF3, ZNF276, MGAM, ANXA11, MCEMP1, MAN1C1, SNX29, C5orf58, ATXN1, RP11-95J11.1, LRG1, FCER1G, GTPBP1, MNT, PLSCR2, ASAP3, CIC, SIRPB2, S100A9, KIAA0513, CXCL16, ITSN2, KMT2E, ZZEF1,
CDH19, RP11-668G10.2, WDFY4, PDE1B, CEBPD, TMEM140, RP11-212F11.1, CD302, WDR91, TATDN1P1, RP5-916O11.3, PILRA, LRRK2, ZMYND15, RPL23AP23, TLR2, SMG1P4, DNHD1, PTPRM, CPLX4, ATG16L2, MPZL2, PIK3IP1, CHD2, RNF169
